Structure: NSML
Species: Pristionchus pacificus
Database: WormBase anatomy annotations
Description: Pharyngeal neurosecretory motorneuron, contain serotonin
Identifier: WBbt:0004457
Parent terms: is a NSM

Genes expressed here (1):
- Ppa-tph-1: WBPaper00053031
